# muscular dystrophy-dystroglycanopathy type B14

Organism: Caenorhabditis elegans
Source: Alliance of Genome Resources disease annotations
Evidence codes: IEA electronic annotation

A muscular dystrophy-dystroglycanopathy type B that has material basis in homozygous or compound heterozygous mutation in the GMPPB gene on chromosome 3p21.31.

Associated genes (1):
- tag-335 (Mannose-1-phosphate guanylyltransferase catalytic subunit beta): implicated via orthology, IEA based on GMPPB (Hsa)

Identifier: DOID:0112377
Synonyms: congenital muscular dystrophy, GMPPB-related; MDDGB14; Muscular Dystrophy-Dystroglycanopathy (Congenital with Impaired Intellectual Development), type B, 14; MUSCULAR DYSTROPHY-DYSTROGLYCANOPATHY (CONGENITAL WITH INTELLECTUAL DISABILITY), TYPE B14; muscular dystrophy-dystroglycanopathy (congenital with mental retardation), type B, 14
Parent terms: is a autosomal recessive limb-girdle muscular dystrophy; is a muscular dystrophy-dystroglycanopathy type B; is a intellectual disability
